Organism: Rattus norvegicus
Source: miEAA, GO Annotations indirect mature

microRNAs (12):
rno-let-7a-5p, rno-miR-150-5p, rno-miR-18a-5p, rno-miR-203a-3p, rno-miR-206-3p, rno-miR-29a-3p, rno-miR-29b-3p, rno-miR-34a-5p, rno-miR-433-3p, rno-miR-7a-5p, rno-miR-7b, rno-miR-93-5p

microRNA set: cellular response to estrogen stimulus (GO:0071391)
